Kinase: PRKD1/Prkd1
Species: Rattus norvegicus
Database: PTMsigDB
Category: kinase substrate sites curated by PhosphoSitePlus

Substrates and sites (4):
- Dnm1l (dynamin 1-like): S656
- Trpv1 (transient receptor potential cation channel, subfamily V, member 1): S116
- Cdh2 (cadherin 2): S871; S872; S869
- Prkd1 (protein kinase D1): S916
